Pseudo-TORCH syndrome
Homo sapiens, DisGeNET, curated associations

UMLS: C3489725
Class: Disease or Syndrome

Associated genes (7):
- OCLN (occludin): score 0.62; GENOMICS_ENGLAND, ORPHANET; 2 papers
- USP18 (ubiquitin specific peptidase 18): score 0.51; CTD, GENOMICS_ENGLAND; 1 papers
- ADAR (adenosine deaminase RNA specific): score 0.30; CTD; 1 papers
- TREX1 (three prime repair exonuclease 1): score 0.30; CTD; 1 papers
- SAMHD1 (SAM and HD domain containing deoxynucleoside triphosphate triphosphohydrolase 1): score 0.30; CTD; 1 papers
- IFIH1 (interferon induced with helicase C domain 1): score 0.30; CTD; 1 papers
- RNASEH2B (ribonuclease H2 subunit B): score 0.30; CTD; 0 papers
